# cerebral infarction

Organism: Drosophila melanogaster
Source: Alliance of Genome Resources disease annotations
Evidence codes: IEA electronic annotation

A cerebrovascular disease that is characterized by an area of necrotic tissue in the brain resulting from a blockage or narrowing in the arteries supplying blood and oxygen to the brain.

Associated genes (54):
- Gpxl (Glutathione peroxidase-like): implicated via orthology, IEA based on GPX3 (Hsa)
- ItgaPS4 (Integrin alphaPS4 subunit): implicated via orthology, IEA based on ITGA9 (Hsa)
- Dsp1 (Dorsal switch protein 1): marker via orthology, IEA based on HMGB1 (Hsa)
- CG34448 (uncharacterized protein): implicated via orthology, IEA based on LIPG (Hsa)
- EcR (Ecdysone receptor): implicated via orthology, IEA based on NR1H3 (Hsa)
- CG7140 (uncharacterized protein): marker via orthology, IEA based on G6pd (Rno)
- Pu (Punch): implicated via orthology, IEA based on GCH1 (Hsa); IEA based on GCH1 (Hsa), Gch1 (Rno)
- CG5162 (uncharacterized protein): implicated via orthology, IEA based on LIPG (Hsa)
- Ts (Thymidylate synthase): implicated via orthology, IEA based on TYMS (Hsa)
- CG5665 (uncharacterized protein): implicated via orthology, IEA based on LIPG (Hsa)
- CG18641 (uncharacterized protein): implicated via orthology, IEA based on LIPG (Hsa)
- Zw (Zwischenferment): marker via orthology, IEA based on G6pd (Rno)
- Sos (Son of sevenless): marker via orthology, IEA based on SOS1 (Hsa)
- Appl (beta amyloid protein precursor-like): marker via orthology, IEA based on APP (Hsa)
- DJ-1alpha (DJ-1alpha): implicated via orthology, IEA based on PARK7 (Hsa)
- ND-B16.6 (NADH dehydrogenase (ubiquinone) B16.6 subunit): marker via orthology, IEA based on Ndufa13 (Rno)
- Bhmt (Betaine-homocysteine S-methyltransferase): implicated via orthology, IEA based on BHMT (Hsa), MTR (Hsa)
- Nmdar1 (NMDA receptor 1): implicated via orthology, IEA based on GRIN1 (Hsa)
- Tom40 (Translocase of outer membrane 40): implicated via orthology, IEA based on TOMM40 (Hsa)
- Ance-4 (Ance-4): implicated via orthology, IEA based on ACE (Hsa)
- Spn27A (Serpin 27A): implicated via orthology, IEA based on SERPING1 (Hsa)
- Cbs (Cystathionine beta-synthase): implicated via orthology, IEA based on CBS (Hsa)
- Cyp9f2 (Cytochrome P450 9f2): implicated via orthology, IEA based on TBXAS1 (Hsa)
- Ance (Angiotensin converting enzyme): implicated via orthology, IEA based on ACE (Hsa)
- knk (knickkopf): implicated via orthology, IEA based on THBD (Hsa)
- Spn28Dc (Serpin 28Dc): implicated via orthology, IEA based on Serpine1 (Rno)
- CG34355 (uncharacterized protein): implicated via orthology, IEA based on THBD (Hsa)
- Ance-2 (Ance-2): implicated via orthology, IEA based on ACE (Hsa)
- Gat (GABA transporter): marker via orthology, IEA based on Slc6a1 (Rno)
- CG32264 (uncharacterized protein): implicated via orthology, IEA based on PHACTR1 (Hsa)
- if (inflated): implicated via orthology, IEA based on ITGA9 (Hsa)
- CG6431 (uncharacterized protein): implicated via orthology, IEA based on LIPG (Hsa)
- ind (intermediate neuroblasts defective): implicated via orthology, IEA based on PDX1 (Hsa)
- AdoR (Adenosine receptor): implicated via orthology, IEA based on Adora1 (Rno)
- sima (similar): marker via orthology, IEA based on HIF1A (Hsa)
- tomboy40 (tomboy40): implicated via orthology, IEA based on TOMM40 (Hsa)
- CG3328 (uncharacterized protein): implicated via orthology, IEA based on MYRF (Hsa)
- Ance-3 (Ance-3): implicated via orthology, IEA based on ACE (Hsa)
- scb (scab): implicated via orthology, IEA based on ITGA9 (Hsa)
- CG10116 (uncharacterized protein): implicated via orthology, IEA based on LIPG (Hsa)
- CG7560 (uncharacterized protein): implicated via orthology, IEA based on MTHFR (Hsa)
- Ance-5 (Ance-5): implicated via orthology, IEA based on ACE (Hsa)
- Gel (Gelsolin): marker via orthology, IEA based on GSN (Hsa)
- Ask1 (Apoptotic signal-regulating kinase 1): implicated via orthology, IEA based on Map3k5 (Rno)
- CG18258 (uncharacterized protein): implicated via orthology, IEA based on LIPG (Hsa)
- Mcr (Macroglobulin complement-related): marker via orthology, IEA based on A2M (Hsa)
- qua (quail): marker via orthology, IEA based on GSN (Hsa)
- CG13282 (uncharacterized protein): implicated via orthology, IEA based on LIPG (Hsa)
- Acer (Angiotensin-converting enzyme-related): implicated via orthology, IEA based on ACE (Hsa)
- dj-1beta (dj-1beta): implicated via orthology, IEA based on PARK7 (Hsa)
- trio (trio): implicated via orthology, IEA based on KALRN (Hsa)
- CG10621 (uncharacterized protein): implicated via orthology, IEA based on BHMT (Hsa), MTR (Hsa)
- CG10163 (uncharacterized protein): implicated via orthology, IEA based on LIPG (Hsa)
- CG11241 (uncharacterized protein): implicated via orthology, IEA based on AGXT2 (Hsa)

Further genes annotated to more specific terms (104):
- cact (cactus)
- Fas2 (Fasciclin 2)
- Tollo (tollo)
- Spn42Dd (Serpin 42Dd)
- CG6330 (uncharacterized protein)
- Spn28F (Serpin 28F)
- CaMKII (Calcium/calmodulin-dependent protein kinase II)
- Cyp304a1 (Cytochrome P450 304a1)
- Ak1 (Adenylate kinase 1)
- Cyp305a1 (Cytochrome P450 305a1)
- Rbfox1 (RNA-binding Fox protein 1)
- Ptp99A (Protein tyrosine phosphatase 99A)
- Ncc69 (sodium chloride cotransporter 69)
- NKCC (sodium potassium chloride cotransporter)
- vn (vein)
- Dcr-1 (Dicer-1)
- RunxA (Runt related A)
- Spn28B (Serpin 28B)
- Crtc (CREB-regulated transcription coactivator)
- Spn88Eb (Serpin 88Eb)
- Parp1 (Poly-(ADP-ribose) polymerase 1)
- Atg6 (Autophagy-related 6)
- Eglp1 (Entomoglyceroporin 1)
- Eaat2 (Excitatory amino acid transporter 2)
- Nos (Nitric oxide synthase)
- Gs1 (Glutamine synthetase 1)
- Gapdh2 (Glyceraldehyde 3 phosphate dehydrogenase 2)
- nec (necrotic)
- Sod1 (Superoxide dismutase 1)
- Ogg1 (8-oxoguanine DNA glycosylase)
- Toll-9 (Toll-9)
- lz (lozenge)
- Ho (Heme oxygenase)
- phtm (phantom)
- Roe1 (Roe1)
- Spn47C (Serpin 47C)
- Drip (drip)
- HDAC4 (Histone deacetylase 4)
- Spn38F (Serpin 38F)
- inaC (inactivation no afterpotential C)
- Tehao (tehao)
- Spn88Ea (Serpin 88Ea)
- sgg (shaggy)
- N (Notch)
- Fadd (Fas-associated death domain)
- Hsp110 (Heat shock protein 110)
- Cyp303a1 (Cytochrome P450 303a1)
- Irp-1B (Iron regulatory protein 1B)
- Glut1 (Glucose transporter 1)
- CrebB (Cyclic-AMP response element binding protein B)
- CG33159 (uncharacterized protein)
- hh (hedgehog)
- CG9010 (uncharacterized protein)
- Sirt1 (Sirtuin 1)
- Dcp-1 (Death caspase-1)
- Sur (Sulfonylurea receptor)
- CG3788 (uncharacterized protein)
- gskt (gasket)
- RpL28 (Ribosomal protein L28)
- Eglp4 (Entomoglyceroporin 4)
- XRCC1 (XRCC1)
- Eglp3 (Entomoglyceroporin 3)
- mTor (mechanistic Target of rapamycin)
- Spn31A (Serpin 31A)
- Pkc53E (Protein C kinase 53E)
- BNIP3 (BNIP3)
- APP-BP1 (beta-Amyloid precursor protein binding protein 1)
- CG32271 (uncharacterized protein)
- Spn55B (Serpin 55B)
- Irp-1A (Iron regulatory protein 1A)
- lqf (liquid facets)
- RunxB (Runt related B)
- AP-1-2beta (Adaptor Protein complex 1/2, beta subunit)
- tau (tau)
- smo (smoothened)
- Gs2 (Glutamine synthetase 2)
- sut2 (sugar transporter 2)
- Spn42Dc (Serpin 42Dc)
- Nmdar2 (NMDA receptor 2)
- Gapdh1 (Glyceraldehyde 3 phosphate dehydrogenase 1)
- Spn28Da (Serpin 28Da)
- AIF (Apoptosis inducing factor)
- HtrA2 (HTRA2-related serine protease)
- Arc2 (Activity-regulated cytoskeleton associated protein 2)
- sr (stripe)
- CG7882 (uncharacterized protein)
- Decay (Death executioner caspase related to Apopain/Yama)
- lap (like-AP180)
- Spn43Aa (Serpin 43Aa)
- Pvr (PDGF- and VEGF-receptor related)
- rl (rolled)
- Eph (Eph receptor tyrosine kinase)
- Cdlc2 (Cytoplasmic dynein light chain 2)
- ple (pale)
- Spn53F (Serpin 53F)
- sphe (spheroide)
- Eglp2 (Entomoglyceroporin 2)
- run (runt)
- Drice (Death related ICE-like caspase)
- Tl (Toll)
- DNAlig3 (DNA ligase 3)
- cnc (cap-n-collar)
- Sod3 (Superoxide dismutase 3)
- Dark (Death-associated APAF1-related killer)

Identifier: DOID:3526
Synonyms: AIS; anterior choroidal artery infarction; arterial ischemic stroke; Cerebral infarct; cerebral infarctions; cerebral ischemic stroke
Parent terms: is a brain infarction
Child terms with annotated genes: autosomal recessive cerebral arteriopathy with subcortical infarcts and leukoencephalopathy 1 (1); autosomal recessive cerebral arteriopathy with subcortical infarcts and leukoencephalopathy 2 (1); middle cerebral artery infarction (115)
